# Ganglioside GD3 (d18:0/14:0)

Organism: Homo sapiens
Source: Harmonizome dataset HMDB Metabolites of Enzymes
Set type: metabolite
Association: protein-metabolite associations by manual literature curation
Measurement: association by literature curation

Genes (39):
- PIGS (phosphatidylinositol glycan anchor biosynthesis class S)
- CPTP (ceramide-1-phosphate transfer protein)
- PIGN (phosphatidylinositol glycan anchor biosynthesis class N)
- PIGP (phosphatidylinositol glycan anchor biosynthesis class P)
- PIGM (phosphatidylinositol glycan anchor biosynthesis class M)
- CD1B (CD1b molecule)
- PIGG (phosphatidylinositol glycan anchor biosynthesis class G (EMM blood group))
- PIGX (phosphatidylinositol glycan anchor biosynthesis class X)
- PLEKHA8 (pleckstrin homology domain containing A8)
- PLEKHA8P1 (pleckstrin homology domain containing A8 pseudogene 1)
- PIGH (phosphatidylinositol glycan anchor biosynthesis class H)
- PIGK (phosphatidylinositol glycan anchor biosynthesis class K)
- CD1E (CD1e molecule)
- PIGY (phosphatidylinositol glycan anchor biosynthesis class Y)
- PIGB (phosphatidylinositol glycan anchor biosynthesis class B)
- PIGW (phosphatidylinositol glycan anchor biosynthesis class W)
- LBP (lipopolysaccharide binding protein)
- PIGQ (phosphatidylinositol glycan anchor biosynthesis class Q)
- CD1C (CD1c molecule)
- CD1D (CD1d molecule)
- PIGO (phosphatidylinositol glycan anchor biosynthesis class O)
- B3GNT5 (UDP-GlcNAc:betaGal beta-1,3-N-acetylglucosaminyltransferase 5)
- GBA2 (glucosylceramidase beta 2)
- PIGT (phosphatidylinositol glycan anchor biosynthesis class T)
- GM2A (ganglioside GM2 activator)
- PIGV (phosphatidylinositol glycan anchor biosynthesis class V)
- PIGF (phosphatidylinositol glycan anchor biosynthesis class F)
- PIGZ (phosphatidylinositol glycan anchor biosynthesis class Z (Gwada blood group))
- PIGU (phosphatidylinositol glycan anchor biosynthesis class U)
- GLTPD2 (glycolipid transfer protein domain containing 2)
- PIGC (phosphatidylinositol glycan anchor biosynthesis class C)
- PIGA (phosphatidylinositol glycan anchor biosynthesis class A)
- GBGT1 (globoside alpha-1,3-N-acetylgalactosaminyltransferase 1 (FORS blood group))
- B3GALT5 (beta-1,3-galactosyltransferase 5)
- GLTP (glycolipid transfer protein)
- GPAA1 (glycosylphosphatidylinositol anchor attachment 1)
- NPC2 (NPC intracellular cholesterol transporter 2)
- PIGL (phosphatidylinositol glycan anchor biosynthesis class L)
- CD1A (CD1a molecule)

Link: http://www.hmdb.ca/metabolites/HMDB11857
